Phenotype: viable vegetative cell population (part 9 of 16)
Species: Schizosaccharomyces pombe
Database: PomBase single-locus phenotype annotations
Description: A cell population phenotype in which cells in the population are viable in the vegetative growth phase of the life cycle.
Identifier: FYPO:0002060
Synonyms: viable cell population during vegetative growth
Parent terms: is a viable cell population
Child terms with annotated genes: slow vegetative cell population growth (453); decreased vegetative cell population growth (2666); normal vegetative cell population growth (1243); normal vegetative cell population growth rate (105)
Further genes annotated only to more specific terms: 364

Genes whose perturbation gives this phenotype, continued:
- cay1: cay1delta (deletion, microscopy) PMID:20473289; cay1delta (deletion, microscopy) PMID:23697806; cay1delta (deletion, cell growth assay) PMID:12618370
- SPOM_SPCC16C4.04: pex26delta (deletion, microscopy) PMID:20473289; pex26delta (deletion, microscopy) PMID:23697806
- whi5: whi5delta (deletion, microscopy) PMID:20473289; whi5delta (deletion, microscopy) PMID:23697806
- hob3: hob3delta (deletion, microscopy) PMID:20473289; hob3delta (deletion, microscopy) PMID:23697806
- sds23: sds23delta (deletion, microscopy) PMID:20473289; sds23delta (deletion, microscopy) PMID:23697806; sds23delta (deletion, cell growth assay) PMID:8978689
- gsf1: gsf1delta (deletion, microscopy) PMID:20473289; gsf1delta (deletion, microscopy) PMID:23697806; gsf1delta (deletion, cell growth assay) PMID:23311928
- bqt3: bqt3delta (deletion, microscopy) PMID:20473289; bqt3delta (deletion, microscopy) PMID:23697806; bqt3delta (deletion, cell growth assay) PMID:16615890
- pho84: pho84delta (deletion, microscopy) PMID:20473289; pho84delta (deletion, microscopy) PMID:23697806
- rdi1 (Rho GDP dissociation inhibitor Rdi1): rdi1delta (deletion, microscopy) PMID:20473289; rdi1delta (deletion, microscopy) PMID:23697806
- fas2: fas2-H256 (unknown, Not assayed or wild type, cell growth assay) PMID:8769419; fas2-H201 (amino_acid_mutation, Not assayed or wild type, cell growth assay) PMID:8769419; fas2-H518 (amino_acid_mutation, Not assayed or wild type, cell growth assay) PMID:8769419
- tor2: tor2-51 (unknown, Not assayed or wild type, cell growth assay) PMID:17046992
- spo6: spo6delta (deletion, microscopy) PMID:20473289; spo6delta (deletion, microscopy) PMID:23697806; spo6delta (deletion, cell growth assay) PMID:10886372
- trs130 (TRAPP complex subunit Trs130): trs130delta (deletion, microscopy) PMID:20473289; trs130delta (deletion, microscopy) PMID:23697806
- sid4: sid4-SA1 (amino_acid_mutation, Not assayed or wild type, cell growth assay) PMID:9649519
- sdc1: sdc1delta (deletion, microscopy) PMID:20473289; sdc1delta (deletion, microscopy) PMID:23697806
- mae1: mae1delta (deletion, microscopy) PMID:20473289; mae1delta (deletion, microscopy) PMID:23697806
- cmr2: cmr2delta (deletion, microscopy) PMID:20473289; cmr2delta (deletion, microscopy) PMID:23697806
- pkr1: pkr1delta (deletion, microscopy) PMID:20473289; pkr1delta (deletion, microscopy) PMID:23697806
- end3 (actin cortical patch component End3): end3delta (deletion, microscopy) PMID:20473289; end3delta (deletion, microscopy) PMID:23697806; end3delta (deletion, cell growth assay) PMID:27168121
- atg22: atg22delta (deletion, microscopy) PMID:20473289; atg22delta (deletion, microscopy) PMID:23697806
- atp15: atp15delta (deletion, microscopy) PMID:20473289; atp15delta (deletion, microscopy) PMID:23697806
- cbp1: cbp1delta (deletion, microscopy) PMID:20473289; cbp1delta (deletion, microscopy) PMID:23697806
- eme1: eme1delta (deletion, microscopy) PMID:20473289; eme1delta (deletion, microscopy) PMID:23697806
- ndi1: ndi1delta (deletion, microscopy) PMID:20473289; ndi1delta (deletion, microscopy) PMID:23697806
- cyp9 (cyclophilin family peptidyl-prolyl cis-trans isomerase Cyp9): cyp9delta (deletion, microscopy) PMID:20473289; cyp9delta (deletion, microscopy) PMID:23697806
- SPOM_SPBC354.04: SPBC354.04delta (deletion, microscopy) PMID:20473289; SPBC354.04delta (deletion, microscopy) PMID:23697806
- emc1: emc1delta (deletion, microscopy) PMID:20473289; emc1delta (deletion, microscopy) PMID:23697806
- syo2: syo2delta (deletion, microscopy) PMID:20473289; syo2delta (deletion, microscopy) PMID:23697806
- pds5: pds5-1 (disruption, Not assayed or wild type, cell growth assay) PMID:11598020; pds5delta (deletion, microscopy) PMID:20473289; pds5delta (deletion, microscopy) PMID:23697806; 1 more
- otu1: otu1delta (deletion, microscopy) PMID:20473289; otu1delta (deletion, microscopy) PMID:23697806
- vta1: vta1delta (deletion, microscopy) PMID:20473289; vta1delta (deletion, microscopy) PMID:23697806
- hsp16: hsp16delta (deletion, microscopy) PMID:20473289; hsp16delta (deletion, microscopy) PMID:23697806; hsp16delta (deletion, cell growth assay) PMID:36174923
- crt10: crt10delta (deletion, microscopy) PMID:20473289; crt10delta (deletion, microscopy) PMID:23697806
- scd2: scd2delta (deletion, microscopy) PMID:20473289; scd2delta (deletion, microscopy) PMID:23697806; scd2delta (deletion, cell growth assay) PMID:16615890
- SPOM_SPAC17A2.11: SPAC17A2.11delta (deletion, microscopy) PMID:20473289; SPAC17A2.11delta (deletion, microscopy) PMID:23697806
- rbk1: rbk1delta (deletion, microscopy) PMID:20473289; rbk1delta (deletion, microscopy) PMID:23697806
- tpp2: tpp2delta (deletion, microscopy) PMID:20473289; tpp2delta (deletion, microscopy) PMID:23697806; tpp2delta (deletion, cell growth assay) PMID:12618370
- wtf10: wtf10delta (deletion, microscopy) PMID:20473289; wtf10delta (deletion, microscopy) PMID:23697806
- osh41: osh41delta (deletion, microscopy) PMID:20473289; osh41delta (deletion, microscopy) PMID:23697806; osh41delta (deletion, cell growth assay) PMID:12618370
- gir2: gir2delta (deletion, microscopy) PMID:20473289; gir2delta (deletion, microscopy) PMID:23697806
- ppk24: ppk24delta (deletion, microscopy) PMID:20473289; ppk24delta (deletion, microscopy) PMID:23697806
- bub3: bub3delta (deletion, microscopy) PMID:20473289; bub3delta (deletion, microscopy) PMID:23697806; bub3delta (deletion, cell growth assay) PMID:15509783
- not3: not3delta (deletion, microscopy) PMID:20473289; not3delta (deletion, microscopy) PMID:23697806
- dar2: dar2delta (deletion, microscopy) PMID:20473289; dar2delta (deletion, microscopy) PMID:23697806
- bro1: bro1delta (deletion, microscopy) PMID:20473289; bro1delta (deletion, microscopy) PMID:23697806
- frp2: frp2delta (deletion, microscopy) PMID:20473289; frp2delta (deletion, microscopy) PMID:23697806
- sst1: sst1delta (deletion, microscopy) PMID:20473289; sst1delta (deletion, microscopy) PMID:23697806
- pgl1: pgl1delta (deletion, microscopy) PMID:20473289; pgl1delta (deletion, microscopy) PMID:23697806
- pdx1: pdx1delta (deletion, microscopy) PMID:20473289; pdx1delta (deletion, microscopy) PMID:23697806
- gfh1: gfh1delta (deletion, microscopy) PMID:20473289; gfh1delta (deletion, microscopy) PMID:23697806; gfh1delta (deletion, cell growth assay) PMID:17021256; 1 more
- cch1: cch1delta (deletion, microscopy) PMID:20473289; cch1delta (deletion, microscopy) PMID:23697806
- ape4: ape4delta (deletion, microscopy) PMID:20473289; ape4delta (deletion, microscopy) PMID:23697806
- caf5: caf5delta (deletion, microscopy) PMID:20473289; caf5delta (deletion, microscopy) PMID:23697806
- vps1302: vps1302delta (deletion, microscopy) PMID:20473289; vps1302delta (deletion, microscopy) PMID:23697806
- mdl1: mdl1delta (deletion, microscopy) PMID:20473289; mdl1delta (deletion, microscopy) PMID:23697806; mdl1delta (deletion, cell growth assay) PMID:16849797
- dbl3: dbl3delta (deletion, microscopy) PMID:20473289; dbl3delta (deletion, microscopy) PMID:23697806
- itt1: itt1delta (deletion, microscopy) PMID:20473289; itt1delta (deletion, microscopy) PMID:23697806
- SPOM_SPBC18E5.14C: SPBC18E5.14cdelta (deletion, microscopy) PMID:20473289; SPBC18E5.14cdelta (deletion, microscopy) PMID:23697806
- dld2: dld2delta (deletion, microscopy) PMID:20473289; dld2delta (deletion, microscopy) PMID:23697806
- hta2 (histone H2A beta): hta2delta (deletion, microscopy) PMID:20473289; hta2delta (deletion, microscopy) PMID:23697806
- nap2: nap2delta (deletion, microscopy) PMID:20473289; nap2delta (deletion, microscopy) PMID:23697806; nap2delta (deletion, cell growth assay) PMID:18474252
- cop1: cop1delta (deletion, cell growth assay) PMID:15797925
- elc1: elc1delta (deletion, microscopy) PMID:20473289; elc1delta (deletion, microscopy) PMID:23697806
- tif310: tif310delta (deletion, microscopy) PMID:20473289; tif310delta (deletion, microscopy) PMID:23697806
- SPOM_SPAC11D3.04C: SPAC11D3.04cdelta (deletion, microscopy) PMID:20473289; SPAC11D3.04cdelta (deletion, microscopy) PMID:23697806
- gal10: gal10delta (deletion, microscopy) PMID:20473289; gal10delta (deletion, microscopy) PMID:23697806
- rep2: rep2delta (deletion, microscopy) PMID:20473289; rep2delta (deletion, microscopy) PMID:23697806
- ekc1: ekc1delta (deletion, microscopy) PMID:20473289; ekc1delta (deletion, microscopy) PMID:23697806
- rbd3: rbd3delta (deletion, microscopy) PMID:20473289; rbd3delta (deletion, microscopy) PMID:23697806
- bit61: bit61delta (deletion, microscopy) PMID:20473289; bit61delta (deletion, microscopy) PMID:23697806
- gid2: gid2delta (deletion, microscopy) PMID:20473289; gid2delta (deletion, microscopy) PMID:23697806
- aut12: mon1delta (deletion, microscopy) PMID:20473289; mon1delta (deletion, microscopy) PMID:23697806
- SPOM_SPAC31A2.10: SPAC31A2.10delta (deletion, microscopy) PMID:20473289; SPAC31A2.10delta (deletion, microscopy) PMID:23697806; SPAC31A2.10delta (deletion, cell growth assay) PMID:27168121
- pfa3: pfa3delta (deletion, microscopy) PMID:20473289; pfa3delta (deletion, microscopy) PMID:23697806
- fit1: fit1delta (deletion, microscopy) PMID:20473289; fit1delta (deletion, microscopy) PMID:23697806
- mug8: mug8delta (deletion, microscopy) PMID:20473289; mug8delta (deletion, microscopy) PMID:23697806; mug8delta (deletion, cell growth assay) PMID:16615890
- tac1 (cytochrome C oxidase subunit I translational activator): tac1delta (deletion, microscopy) PMID:20473289; tac1delta (deletion, microscopy) PMID:23697806
- ctu2 (cytosolic thiouridylase subunit Ctu2): ctu2delta (deletion, microscopy) PMID:20473289; ctu2delta (deletion, microscopy) PMID:23697806; ctu2delta (deletion, cell growth assay) PMID:18391219
- SPOM_SPBC8D2.18C: sah1delta (deletion, microscopy) PMID:20473289; sah1delta (deletion, microscopy) PMID:23697806
- bdc1: bdc1delta (deletion, microscopy) PMID:20473289; bdc1delta (deletion, microscopy) PMID:23697806
- dsc1: dsc1delta (deletion, microscopy) PMID:20473289; dsc1delta (deletion, microscopy) PMID:23697806
- mxr1: mxr1delta (deletion, microscopy) PMID:20473289; mxr1delta (deletion, microscopy) PMID:23697806
- ght5: ght5delta (deletion, microscopy) PMID:20473289; ght5delta (deletion, microscopy) PMID:23697806
- snz1: snz1delta (deletion, microscopy) PMID:20473289; snz1delta (deletion, microscopy) PMID:23697806
- wee1: wee1-50 (amino_acid_mutation, Overexpression, cell growth assay) PMID:10581266; wee1-50 (amino_acid_mutation, Not assayed or wild type, cell growth assay) PMID:26575035; wee1-50 (amino_acid_mutation, Not assayed or wild type, cell growth assay) PMID:2406029; 2 more
- mug157: mug157delta (deletion, microscopy) PMID:20473289; mug157delta (deletion, microscopy) PMID:23697806; mug157delta (deletion, cell growth assay) PMID:16615890
- gem1: gem1delta (deletion, microscopy) PMID:23697806
- mrpl1: mrpl1delta (deletion, microscopy) PMID:20473289; mrpl1delta (deletion, microscopy) PMID:23697806
- mti3: mti3delta (deletion, microscopy) PMID:20473289; mti3delta (deletion, microscopy) PMID:23697806
- ade4: ade4delta (deletion, cell growth assay) PMID:20519959
- SPOM_SPBC16H5.12C: SPBC16H5.12cdelta (deletion, microscopy) PMID:20473289; SPBC16H5.12cdelta (deletion, microscopy) PMID:23697806
- pfl6 (glycoprotein): pfl6delta (deletion, microscopy) PMID:20473289
- ayr1: ayr1delta (deletion, microscopy) PMID:20473289; ayr1delta (deletion, microscopy) PMID:23697806
- nrk1: nrk1delta (deletion, microscopy) PMID:20473289; nrk1delta (deletion, microscopy) PMID:23697806
- emi5: sdh5delta (deletion, microscopy) PMID:20473289; sdh5delta (deletion, microscopy) PMID:23697806; sdh5delta (deletion, cell growth assay) PMID:27168121
- ump1: ump1delta (deletion, microscopy) PMID:20473289; ump1delta (deletion, microscopy) PMID:23697806
- rsp1: rsp1delta (deletion, microscopy) PMID:20473289; rsp1delta (deletion, microscopy) PMID:23697806
- omh1: omh1delta (deletion, microscopy) PMID:20473289; omh1delta (deletion, microscopy) PMID:23697806
- stg1: stg1delta (deletion, microscopy) PMID:20473289; stg1delta (deletion, microscopy) PMID:23697806
- rns1 (exon junction complex associated RNA-binding protein Rns1): rns1delta (deletion, microscopy) PMID:20473289; rns1delta (deletion, microscopy) PMID:23697806
- atg24: atg24delta (deletion, microscopy) PMID:20473289; atg24delta (deletion, microscopy) PMID:23697806
- SPOM_SPBC3B8.08: SPBC3B8.08delta (deletion, microscopy) PMID:20473289; SPBC3B8.08delta (deletion, microscopy) PMID:23697806
- rrp1: rrp1delta (deletion, microscopy) PMID:20473289; rrp1delta (deletion, microscopy) PMID:23697806
- ags1: mok1-664 (amino_acid_mutation, Not assayed or wild type, cell growth assay) PMID:10087262; ags1-1 (nucleotide_mutation, Not assayed or wild type, cell growth assay) PMID:9689051
- swt1: swt1delta (deletion, microscopy) PMID:20473289; swt1delta (deletion, microscopy) PMID:23697806
- crd1: crd1deltaRGFH (partial_amino_acid_deletion, Overexpression, cell growth assay) PMID:29958934; crd1delta41-372 (partial_amino_acid_deletion, Overexpression, cell growth assay) PMID:29958934
- SPOM_SPBC800.14C: SPBC800.14cdelta (deletion, cell growth assay) PMID:20519959; SPBC800.14cdelta (deletion, cell growth assay) PMID:27168121
- ypf1: ypf1delta (deletion, microscopy) PMID:20473289; ypf1delta (deletion, microscopy) PMID:23697806
- SPOM_SPAC926.06C (leucine-rich repeat-containing protein): SPAC926.06cdelta (deletion, microscopy) PMID:20473289; SPAC926.06cdelta (deletion, microscopy) PMID:23697806
- ilv6: ilv6delta (deletion, microscopy) PMID:20473289; ilv6delta (deletion, microscopy) PMID:23697806
- dam1: dam1delta (deletion, microscopy) PMID:20473289; dam1delta (deletion, microscopy) PMID:23697806; dam1delta (deletion, cell growth assay) PMID:16079915; 1 more
- lsc2 (succinate-CoA ligase beta subunit Lsc2): lsc2delta (deletion, microscopy) PMID:20473289; lsc2delta (deletion, microscopy) PMID:23697806
- fib1: fib1delta (deletion, microscopy) PMID:20473289; fib1delta (deletion, microscopy) PMID:23697806
- mug143: mug143delta (deletion, microscopy) PMID:20473289; mug143delta (deletion, microscopy) PMID:23697806
- mrx11: mrx11delta (deletion, microscopy) PMID:23697806
- isn1: isn1delta (deletion, microscopy) PMID:20473289; isn1delta (deletion, microscopy) PMID:23697806
- san1 (RING finger protein): san1delta (deletion, microscopy) PMID:20473289; san1delta (deletion, microscopy) PMID:23697806
- ppk30: ppk30delta (deletion, microscopy) PMID:20473289; ppk30delta (deletion, microscopy) PMID:23697806
- pfa5: pfa5delta (deletion, microscopy) PMID:20473289; pfa5delta (deletion, microscopy) PMID:23697806
- ies4: ies4delta (deletion, microscopy) PMID:20473289; ies4delta (deletion, microscopy) PMID:23697806
- rqc1 (protein Rqc1): rqc1delta (deletion, microscopy) PMID:20473289; rqc1delta (deletion, microscopy) PMID:23697806
- ryh1: ryh1delta (deletion, microscopy) PMID:20473289; ryh1delta (deletion, microscopy) PMID:23697806
- cmk1: cmk1delta (deletion, microscopy) PMID:20473289; cmk1delta (deletion, microscopy) PMID:23697806
- msh2: msh2delta (deletion, microscopy) PMID:20473289; msh2delta (deletion, microscopy) PMID:23697806
- sul1: sul1delta (deletion, microscopy) PMID:20473289; sul1delta (deletion, microscopy) PMID:23697806
- his7: his7delta (deletion, microscopy) PMID:20473289; his7delta (deletion, microscopy) PMID:23697806
- rpl22: rpl22delta (deletion, microscopy) PMID:20473289; rpl22delta (deletion, microscopy) PMID:23697806
- zta1: zta1delta (deletion, microscopy) PMID:20473289; zta1delta (deletion, microscopy) PMID:23697806
- rcn1: rcn1delta (deletion, microscopy) PMID:20473289; rcn1delta (deletion, microscopy) PMID:23697806
- mct1: mct1delta (deletion, microscopy) PMID:20473289; mct1delta (deletion, microscopy) PMID:23697806
- SPOM_SPAC11H11.03C: SPAC11H11.03cdelta (deletion, microscopy) PMID:20473289; SPAC11H11.03cdelta (deletion, microscopy) PMID:23697806; SPAC11H11.03cdelta (deletion, cell growth assay) PMID:16615890
- anp1: anp1delta (deletion, microscopy) PMID:20473289; anp1delta (deletion, microscopy) PMID:23697806
- alg10: alg10delta (deletion, microscopy) PMID:20473289; alg10delta (deletion, microscopy) PMID:23697806; alg10delta (deletion, cell growth assay) PMID:30389790
- SPOM_SPAC9G1.08C (phospholipase): phi1delta (deletion, microscopy) PMID:20473289; phi1delta (deletion, microscopy) PMID:23697806
- nup189: nup189(uncleavable) (amino_acid_mutation, Not assayed or wild type, cell growth assay) PMID:26137436; nup98-tail(uncleavable) (fusion_or_chimera, Not assayed or wild type, cell growth assay) PMID:26137436; nup189(unspliced-uncleavable) (fusion_or_chimera, Not assayed or wild type, cell growth assay) PMID:26137436; 1 more
- swi2: swi2delta (deletion, microscopy) PMID:20473289; swi2delta (deletion, microscopy) PMID:23697806
- pyp1: pyp1+ (wild_type, Overexpression, cell growth assay) PMID:7501024; pyp1+ (wild_type, Overexpression, cell growth assay) PMID:1849659; pyp1delta (deletion, microscopy) PMID:20473289; 2 more
- sal3: sal3delta (deletion, microscopy) PMID:20473289; sal3delta (deletion, microscopy) PMID:23697806; sal3delta (deletion, cell growth assay) PMID:15116432
- erd101 (EXS domain-containing protein): erd101delta (deletion, microscopy) PMID:20473289; erd101delta (deletion, microscopy) PMID:23697806
- nup40: nup40delta (deletion, microscopy) PMID:20473289; nup40delta (deletion, microscopy) PMID:23697806; nup40delta (deletion, cell growth assay) PMID:15116432
- ctl1: ctl1delta (deletion, microscopy) PMID:20473289; ctl1delta (deletion, microscopy) PMID:23697806
- SPOM_SPBC16E9.15: SPBC16E9.15delta (deletion, microscopy) PMID:20473289; SPBC16E9.15delta (deletion, microscopy) PMID:23697806
- ssa1 (heat shock protein Ssa1): ssa1delta (deletion, microscopy) PMID:20473289; ssa1delta (deletion, microscopy) PMID:23697806
- med18: med18delta (deletion, microscopy) PMID:20473289; med18delta (deletion, microscopy) PMID:23697806
- mug184: mug184delta (deletion, microscopy) PMID:20473289; mug184delta (deletion, microscopy) PMID:23697806
- ctf1: ctf1delta (deletion, microscopy) PMID:20473289; ctf1delta (deletion, microscopy) PMID:23697806
- aip1: aip1delta (deletion, microscopy) PMID:20473289; aip1delta (deletion, microscopy) PMID:23697806
- SPOM_SPBP22H7.04: mrx15delta (deletion, microscopy) PMID:20473289; mrx15delta (deletion, microscopy) PMID:23697806
- mfr1: mfr1delta (deletion, microscopy) PMID:20473289; mfr1delta (deletion, microscopy) PMID:23697806; mfr1delta (deletion, cell growth assay) PMID:11493649
- sec31: sec31delta (deletion, microscopy) PMID:23697806
- rpt6: rpt6delta (deletion, microscopy) PMID:23697806
- cbp7: cbp7delta (deletion, microscopy) PMID:20473289; cbp7delta (deletion, microscopy) PMID:23697806
- rpl1102: rpl1102delta (deletion, microscopy) PMID:20473289; rpl1102delta (deletion, microscopy) PMID:23697806
- fhl1: fhl1delta (deletion, microscopy) PMID:20473289; fhl1delta (deletion, microscopy) PMID:23697806
- arp10: arp10delta (deletion, microscopy) PMID:20473289; arp10delta (deletion, microscopy) PMID:23697806
- SPOM_SPBC20F10.03: SPBC20F10.03delta (deletion, microscopy) PMID:20473289; SPBC20F10.03delta (deletion, microscopy) PMID:23697806; SPBC20F10.03delta (deletion, cell growth assay) PMID:12618370
- rpl39: rpl39delta (deletion, microscopy) PMID:20473289; rpl39delta (deletion, microscopy) PMID:23697806
- mam301: mam301delta (deletion, microscopy) PMID:20473289; mam301delta (deletion, microscopy) PMID:23697806
- bor1: bor1delta (deletion, microscopy) PMID:20473289; bor1delta (deletion, microscopy) PMID:23697806
- SPOM_SPAC823.09C: SPAC823.09cdelta (deletion, microscopy) PMID:20473289; SPAC823.09cdelta (deletion, microscopy) PMID:23697806
- cir2: cir2delta (deletion, microscopy) PMID:20473289; cir2delta (deletion, microscopy) PMID:23697806
- swr1: swr1delta (deletion, microscopy) PMID:20473289; swr1delta (deletion, microscopy) PMID:23697806
- meu29: meu29delta (deletion, microscopy) PMID:20473289; meu29delta (deletion, microscopy) PMID:23697806
- ppm1: ppm1delta (deletion, microscopy) PMID:20473289; ppm1delta (deletion, microscopy) PMID:23697806
- rpl2701: rpl2701delta (deletion, microscopy) PMID:20473289; rpl2701delta (deletion, microscopy) PMID:23697806
- pdr1: pdr1delta (deletion, microscopy) PMID:20473289; pdr1delta (deletion, microscopy) PMID:23697806; pdr1delta (deletion, cell growth assay) PMID:16849797
- clp1: clp1delta (deletion, microscopy) PMID:20473289; clp1delta (deletion, microscopy) PMID:23697806; clp1delta (deletion, cell growth assay) PMID:23297348; 2 more
- SPOM_SPAC694.03: SPAC694.03delta (deletion, microscopy) PMID:20473289; SPAC694.03delta (deletion, microscopy) PMID:23697806
- stp1: stp1delta (deletion, microscopy) PMID:20473289; stp1delta (deletion, microscopy) PMID:23697806; stp1delta (deletion, cell growth assay) PMID:7961734
- SPOM_SPBC119.16C (uncharacterized protein): den11delta (deletion, microscopy) PMID:20473289; den11delta (deletion, microscopy) PMID:23697806
- cox9: cox9delta (deletion, microscopy) PMID:20473289; cox9delta (deletion, microscopy) PMID:23697806
- min8: min8delta (deletion, microscopy) PMID:20473289; min8delta (deletion, microscopy) PMID:23697806
- pcs2: pcs2delta (deletion, microscopy) PMID:20473289; pcs2delta (deletion, microscopy) PMID:23697806; pcs2delta (deletion, cell growth assay) PMID:10369673
- pol1: pol1-ts16 (nucleotide_mutation, Not assayed or wild type, cell growth assay) PMID:9693370; pol1-5 (unknown, Not assayed or wild type, cell growth assay) PMID:8537450; pol1-1 (unknown, Not assayed or wild type, cell growth assay) PMID:8537450; 7 more
- atp14: atp14delta (deletion, microscopy) PMID:20473289; atp14delta (deletion, microscopy) PMID:23697806
- SPOM_SPCC584.13: SPCC584.13delta (deletion, microscopy) PMID:20473289; SPCC584.13delta (deletion, microscopy) PMID:23697806
- SPOM_SPAC6B12.04C (aminotransferase class I and II): SPAC6B12.04cdelta (deletion, microscopy) PMID:20473289; SPAC6B12.04cdelta (deletion, microscopy) PMID:23697806
- clr1: clr1delta (deletion, microscopy) PMID:20473289; clr1delta (deletion, microscopy) PMID:23697806
- she9: she9delta (deletion, microscopy) PMID:20473289; she9delta (deletion, microscopy) PMID:23697806
- ldb1: ldb1delta (deletion, microscopy) PMID:20473289; ldb1delta (deletion, microscopy) PMID:23697806
- SPOM_SPAC750.08C: SPAC750.08cdelta (deletion, microscopy) PMID:23697806
- SPOM_SPCC16A11.15C: SPCC16A11.15cdelta (deletion, microscopy) PMID:20473289; SPCC16A11.15cdelta (deletion, microscopy) PMID:23697806
- mrs2: mrs2delta (deletion, microscopy) PMID:20473289; mrs2delta (deletion, microscopy) PMID:23697806
- mms19: mms19delta (deletion, microscopy) PMID:20473289; mms19delta (deletion, microscopy) PMID:23697806
- nrl1: nrl1delta (deletion, microscopy) PMID:20473289; nrl1delta (deletion, microscopy) PMID:23697806
- aim21: aim21delta (deletion, microscopy) PMID:20473289; aim21delta (deletion, microscopy) PMID:23697806
- srb10: srb10delta (deletion, microscopy) PMID:20473289; srb10delta (deletion, microscopy) PMID:23697806
- pmk1: pmk1delta (deletion, microscopy) PMID:20473289; pmk1delta (deletion, microscopy) PMID:23697806; pmk1delta (deletion, cell growth assay) PMID:9135147
- pth1: pth1delta (deletion, microscopy) PMID:20473289; pth1delta (deletion, microscopy) PMID:23697806
- rcf2: rcf2delta (deletion, microscopy) PMID:20473289; rcf2delta (deletion, microscopy) PMID:23697806
- csr101: csr101delta (deletion, microscopy) PMID:20473289; csr101delta (deletion, microscopy) PMID:23697806
- ski2 (Ski complex RNA helicase Ski2): ski2delta (deletion, microscopy) PMID:20473289; ski2delta (deletion, microscopy) PMID:23697806
- thi5 (DNA-binding transcription factor Thi5): thi5delta (deletion, microscopy) PMID:20473289; thi5delta (deletion, microscopy) PMID:23697806
- moe1 (translation initiation factor eIF3d): moe1delta (deletion, microscopy) PMID:20473289; moe1delta (deletion, microscopy) PMID:23697806
- mug176: mug176delta (deletion, microscopy) PMID:20473289; mug176delta (deletion, microscopy) PMID:23697806
- slx4: slx4delta (deletion, microscopy) PMID:20473289; slx4delta (deletion, microscopy) PMID:23697806
- mss1: mss1delta (deletion, microscopy) PMID:20473289; mss1delta (deletion, microscopy) PMID:23697806
- sad1: sad1.2 (amino_acid_mutation, Not assayed or wild type, cell growth assay) PMID:27889481; sad1.2 (amino_acid_mutation, Not assayed or wild type, microscopy) PMID:27889481
- rng3: rng3-A3 (amino_acid_mutation, Not assayed or wild type, cell growth assay) PMID:9649519; rng3-65 (amino_acid_mutation, Not assayed or wild type, cell growth assay) PMID:9649519
- sdh6: sdh6delta (deletion, microscopy) PMID:20473289; sdh6delta (deletion, microscopy) PMID:23697806
- SPOM_SPAPB24D3.07C: SPAPB24D3.07cdelta (deletion, microscopy) PMID:20473289; SPAPB24D3.07cdelta (deletion, microscopy) PMID:23697806
- hal3: hal3delta (deletion, microscopy) PMID:20473289; hal3delta (deletion, microscopy) PMID:23697806
- SPOM_SPAC959.06C: SPAC959.06cdelta (deletion, microscopy) PMID:23697806
- nro1: nro1delta (deletion, microscopy) PMID:20473289; nro1delta (deletion, microscopy) PMID:23697806; nro1delta (deletion, cell growth assay) PMID:15116432; 1 more
- ada1: ada1delta (deletion, microscopy) PMID:20473289; ada1delta (deletion, microscopy) PMID:23697806; ada1delta (deletion, cell growth assay) PMID:12618370
- alg6: alg6delta (deletion, microscopy) PMID:20473289; alg6delta (deletion, microscopy) PMID:23697806
- pkl1: pkl1delta (deletion, microscopy) PMID:20473289; pkl1delta (deletion, microscopy) PMID:23697806; pkl1delta (deletion, cell growth assay) PMID:11018050; 1 more
- itr1: itr1delta (deletion, microscopy) PMID:20473289; itr1delta (deletion, microscopy) PMID:23697806
- trk2: trk2delta (deletion, microscopy) PMID:20473289; trk2delta (deletion, microscopy) PMID:23697806
- dip5: dip5delta (deletion, microscopy) PMID:20473289; dip5delta (deletion, microscopy) PMID:23697806
- pcd1: pcd1delta (deletion, microscopy) PMID:20473289; pcd1delta (deletion, microscopy) PMID:23697806
- rnc1: rnc1delta (deletion, microscopy) PMID:20473289; rnc1delta (deletion, microscopy) PMID:23697806
- ppa1: ppa1delta (deletion, microscopy) PMID:20473289; ppa1delta (deletion, microscopy) PMID:23697806
- fra3: fra3delta (deletion, microscopy) PMID:20473289; fra3delta (deletion, microscopy) PMID:23697806
- sus1: sus1delta (deletion, cell growth assay) PMID:20519959; sus1delta (deletion, cell growth assay) PMID:27168121; sus1delta (deletion, cell growth assay) PMID:21642955
- bun62: bun62delta (deletion, microscopy) PMID:20473289; bun62delta (deletion, microscopy) PMID:23697806; bun62delta (deletion, cell growth assay) PMID:27168121
- gyp10 (GTPase-activating protein Gyp10): gyp10delta (deletion, microscopy) PMID:20473289; gyp10delta (deletion, microscopy) PMID:23697806; gyp10delta (deletion, cell growth assay) PMID:16291723
- vps28: vps28delta (deletion, microscopy) PMID:20473289; vps28delta (deletion, microscopy) PMID:23697806
- tma19: tma19delta (deletion, microscopy) PMID:20473289; tma19delta (deletion, microscopy) PMID:23697806
- elp5: elp5delta (deletion, microscopy) PMID:20473289; elp5delta (deletion, microscopy) PMID:23697806
- arp9 (SWI/SNF and RSC complex subunit Arp9): arp9delta (deletion, microscopy) PMID:20473289; arp9delta (deletion, microscopy) PMID:23697806; arp9delta (deletion, cell growth assay) PMID:18622392
- SPOM_SPAC11D3.16C: SPAC11D3.16cdelta (deletion, microscopy) PMID:20473289; SPAC11D3.16cdelta (deletion, microscopy) PMID:23697806
- yea6: yea6delta (deletion, microscopy) PMID:20473289; yea6delta (deletion, microscopy) PMID:23697806
- mca1: mca1delta (deletion, microscopy) PMID:20473289; mca1delta (deletion, microscopy) PMID:23697806
- lip2: lip2delta (deletion, microscopy) PMID:20473289; lip2delta (deletion, microscopy) PMID:23697806
- SPOM_SPAC57A10.07: SPAC57A10.07delta (deletion, microscopy) PMID:20473289; SPAC57A10.07delta (deletion, microscopy) PMID:23697806
- spd1: spd1delta (deletion, microscopy) PMID:20473289; spd1delta (deletion, microscopy) PMID:23697806; spd1delta (deletion, cell growth assay) PMID:8887552
- mti2: mti2delta (deletion, microscopy) PMID:20473289; mti2delta (deletion, microscopy) PMID:23697806; mti2delta (deletion, cell growth assay) PMID:12618370
- upf2: upf2delta (deletion, microscopy) PMID:20473289; upf2delta (deletion, microscopy) PMID:23697806
- drs1: drs1delta (deletion, microscopy) PMID:20473289; drs1delta (deletion, microscopy) PMID:23697806
- fet4 (iron/zinc ion transporter): fet4delta (deletion, microscopy) PMID:20473289; fet4delta (deletion, microscopy) PMID:23697806; fet4delta (deletion, cell growth assay) PMID:27168121
- sec63: sec63delta (deletion, microscopy) PMID:20473289; sec63delta (deletion, microscopy) PMID:23697806
- SPOM_SPAC750.06C: SPAC750.06cdelta (deletion, microscopy) PMID:20473289; SPAC750.06cdelta (deletion, microscopy) PMID:23697806
- SPOM_SPNCRNA.393: SPNCRNA.393delta (deletion, cell growth assay) PMID:32908306
- apm4: apm4delta (deletion, microscopy) PMID:20473289; apm4delta (deletion, microscopy) PMID:23697806
- SPOM_SPAC1782.02C: SPAC1782.02cdelta (deletion, microscopy) PMID:20473289; SPAC1782.02cdelta (deletion, microscopy) PMID:23697806
- rfp2: rfp2delta (deletion, microscopy) PMID:20473289; rfp2delta (deletion, microscopy) PMID:23697806; rfp2delta (deletion, cell growth assay) PMID:12618370
